GO term: 'de novo' XMP biosynthetic process
Species: Canis lupus familiaris
Database: Gene Ontology annotations
Description: The chemical reactions and pathways resulting in the formation of XMP, xanthosine monophosphate, from simpler precursors.
Identifier: GO:0097294
Synonyms: 'de novo' XMP anabolism; 'de novo' XMP biosynthesis; 'de novo' XMP formation; 'de novo' XMP synthesis
Parent terms: is a XMP biosynthetic process
Aspect: biological process
Evidence codes: IEA electronic annotation

Genes annotated directly: involved in, IEA (6):
- ADSL (adenylosuccinate lyase)
- ATIC (5-aminoimidazole-4-carboxamide ribonucleotide formyltransferase/IMP cyclohydrolase)
- GART (phosphoribosylglycinamide formyltransferase, phosphoribosylglycinamide synthetase, phosphoribosylaminoimidazole synthetase)
- IMPDH2 (inosine monophosphate dehydrogenase 2)
- PFAS (phosphoribosylformylglycinamidine synthase)
- PPAT (phosphoribosyl pyrophosphate amidotransferase)
